Kinase: MAPK7 (mitogen-activated protein kinase 7)
Organism: Homo sapiens
Source: KEA3, mentha library
Content: binding partners from mentha

Interacting proteins (62):
ACTB, ACTN4, APP, ATP5F1A, BAG3, CCDC6, CDC37, DOT1L, DSC1, DSG1, EGLN3, ETS1, FGF21, FOS, FSCN1, GANAB, GAPDH, GJA1, GOLGB1, GPSM3, HSP90AA1, HSP90AB1, HSP90B1, HSPA4, HSPA5,
JUP, LDHC, MAP2K5, MAP3K2, MAPK7, MEF2A, MEF2C, MEF2D, MYLK2, NFE2L2, NR1I2, NTRK1, PFDN1, PFDN2, PFDN4, PFDN5, PFDN6, PKM, PML, PPP3CA, PRKCA, PRKCZ, PTPRR, RAF1, SGK1,
SH2D2A, TP53, TUBB, UBE2C, VBP1, YWHAB, YWHAE, YWHAG, YWHAH, YWHAZ, ZBED10P, ZKSCAN1
